# Abnormal cerebrospinal fluid morphology

Organism: Homo sapiens
Source: Human Phenotype Ontology gene annotations
Further genes annotated only to more specific terms: 672

An abnormality of the cerebrospinal fluid (CSF).

Genes with this phenotype in their diseases (15):
- ALDH4A1 (aldehyde dehydrogenase 4 family member A1): Hyperprolinemia type 2 (ORPHA:79101, very frequent)
- BTNL2 (butyrophilin like 2): Sarcoidosis (ORPHA:797, occasional)
- CPT1C (carnitine palmitoyltransferase 1C): Autosomal dominant spastic paraplegia type 73 (ORPHA:444099)
- DNMT1 (DNA methyltransferase 1): Autosomal dominant cerebellar ataxia-deafness-narcolepsy syndrome (ORPHA:314404, occasional)
- HLA-DRB1 (major histocompatibility complex, class II, DR beta 1): Sarcoidosis (ORPHA:797, occasional)
- KPNA3 (karyopherin subunit alpha 3): Autosomal dominant spastic paraplegia type 37 (ORPHA:171612)
- POLG (DNA polymerase gamma, catalytic subunit): Autosomal recessive progressive external ophthalmoplegia (ORPHA:254886, occasional)
- RRM1 (ribonucleotide reductase catalytic subunit M1): Autosomal recessive progressive external ophthalmoplegia (ORPHA:254886, occasional)
- RTN2 (reticulon 2): Autosomal dominant spastic paraplegia type 12 (ORPHA:100993)
- SLC33A1 (solute carrier family 33 member 1): Autosomal dominant spastic paraplegia type 42 (ORPHA:171863)
- TK2 (thymidine kinase 2): Autosomal recessive progressive external ophthalmoplegia (ORPHA:254886, occasional)
- TOP3A (DNA topoisomerase III alpha): Autosomal recessive progressive external ophthalmoplegia (ORPHA:254886, occasional)
- UBAP1 (ubiquitin associated protein 1): Autosomal dominant spastic paraplegia type 12 (ORPHA:100993)
- VAMP1 (vesicle associated membrane protein 1): Autosomal dominant spastic ataxia type 1 (ORPHA:251282)
- WASHC5 (WASH complex subunit 5): Autosomal dominant spastic paraplegia type 8 (ORPHA:100989)

Identifier: HP:0002921
Synonyms: Abnormal CSF findings; Abnormality of the cerebrospinal fluid; Abnormality of the CSF
Parent terms: is a Morphological central nervous system abnormality
Child terms with annotated genes: Hydrocephalus (435); CSF pleocytosis (32); Extra-axial cerebrospinal fluid accumulation (24); Abnormal CSF metabolite concentration (183); Abnormal CSF protein concentration (68); Abnormal CSF/serum albumin ratio (1); Cerebrospinal fluid rhinorrhoea (2); Abnormal CSF ion concentration (1); Abnormality of neutrophil morphology in CSF (1)
